CDK10
Homo sapiens, Harmonizome dataset PhosphoSitePlus Substrates of Kinases

cyclin-dependent kinase 10. The protein encoded by this gene belongs to the CDK subfamily of the Ser/Thr protein kinase family. The CDK subfamily members are highly similar to the gene products of S. cerevisiae cdc28, and S. pombe cdc2, and are known to be essential for cell cycle progression. This kinase has been shown to play a role in cellular proliferation and its function is limited to cell cycle G2-M phase. Multiple transcript variants encoding different isoforms have been found for this gene. [provided by RefSeq, May 2009] (NCBI Entrez Gene Database, 8558)

Link: http://www.ncbi.nlm.nih.gov/gene/8558
Set type: kinase
Association: substrate-kinase associations from low-throughput or high-throughput phosphoproteomics data
Measurement: association by data aggregation

Genes (1):
- ETS2 (ETS proto-oncogene 2, transcription factor)
